# intracellular distribution of mitochondria (GO:0048312)

Organism: Rattus norvegicus
Source: miEAA, GO Annotations indirect mature

microRNAs (1):
rno-miR-290
